GO term: mitotic nuclear membrane reassembly
Species: Candida dubliniensis CD36
Database: Gene Ontology annotations
Description: The mitotic cell cycle process involving ESCRTIII that results in reformation of the nuclear envelope after mitotic nuclear division. In organisms undergoing closed mitosis this involves resealing or 'repair' of the nuclear envelope in the nuclear bridge.
Identifier: GO:0007084
Parent terms: is a nuclear membrane reassembly; is a mitotic nuclear membrane organization
Aspect: biological process
Evidence codes: IEA electronic annotation

Genes annotated directly (1):
- VPS4 (AAA family ATPase): acts upstream of or within, IEA
